Gene set: Echovirus E12 polyprotein region 2
Species: Homo sapiens
Database: Enrichr library Virus-Host PPI P-HIPSTer 2020
Set type: human proteins that interact, or are predicted to interact, with a virus or viral protein
Resource: http://phipster.org/

Genes (18):
VCAM1, UBD, ACTA1, SRC, B2M, CUL3, STAT1, ACTB, UBC, GRB2, CXADR, STAT3, ATM, NMT1, HLA-DMA, PFAS, EP300, CD55
